Organism: Drosophila melanogaster
Source: Gene Ontology annotations
Aspect: biological process
Evidence codes: IEA electronic annotation

Genes annotated directly (1):
- ago (archipelago): involved in, IEA

Further genes annotated to more specific terms (44):
- ana (anachronism)
- aos (argos)
- Bap60 (Brahma associated protein 60kD)
- bif (bifocal)
- brat (brain tumor)
- brm (brahma)
- btl (breathless)
- CadN (Cadherin-N)
- Ctr9 (Ctr9)
- Dlip3 (Dorsal interacting protein 3)
- ed (echinoid)
- erm (earmuff)
- Fas2 (Fasciclin 2)
- Fmr1 (Fragile X messenger ribonucleoprotein 1)
- HDAC1 (Histone deacetylase 1)
- HDAC3 (Histone deacetylase 3)
- heca (headcase)
- hpo (hippo)
- kibra (kibra)
- Kr-h1 (Kruppel homolog 1)
- l(2)gl (lethal (2) giant larvae)
- Lrrk (Leucine-rich repeat kinase)
- MAGE (MAGE)
- mask (multiple ankyrin repeats single KH domain)
- Mer (Merlin)
- mir-124 (mir-124 stem loop)
- mir-279 (mir-279 stem loop)
- mir-8 (mir-8 stem loop)
- mor (moira)
- mts (microtubule star)
- N (Notch)
- Ntan1 (N-terminal amidohydrolase 1)
- numb (numb)
- osa (osa)
- polo (polo)
- pros (prospero)
- Rchy1 (Ring finger and CHY zinc finger domain containing 1)
- sd (scalloped)
- slmb (supernumerary limbs)
- Snr1 (Snf5-related 1)
- tap (target of Poxn)
- tws (twins)
- wts (warts)
- Ythdf (YTH N6-methyladenosine RNA binding protein)

GO term: negative regulation of cell development
Any process that decreases the rate, frequency or extent of the progression of the cell over time, from its formation to the mature structure. Cell development does not include the steps involved in committing a cell to a specific fate.
Identifier: GO:0010721
Parent terms: is a negative regulation of cell differentiation; is a regulation of cell development
Regulates: negatively regulates cell development
Child terms with annotated genes: negative regulation of eye photoreceptor cell development (3); negative regulation of neurogenesis (41); negative regulation of establishment of blood-brain barrier (1); negative regulation of cell maturation (1)
